PD226778
Homo sapiens, Probes & Drugs

Targets (12):
- FBXO3 (F-box protein 3): biochemical pActivity 6.45
- FFP: biochemical pActivity 5.8
- HPGD (15-hydroxyprostaglandin dehydrogenase): biochemical pActivity 5.5
- HTT (huntingtin): biochemical pActivity 5.55
- L3MBTL1 (L3MBTL histone methyl-lysine binding protein 1): biochemical pActivity 4.4
- LMNA (lamin A/C): biochemical pActivity 4.45
- MITF (melanocyte inducing transcription factor): cellular pActivity 4.9
- NPSR1 (neuropeptide S receptor 1): biochemical pActivity 4.6
- OPRK1 (opioid receptor kappa 1): biochemical pActivity 5.3
- PTPN11 (protein tyrosine phosphatase non-receptor type 11): biochemical pActivity 5.5
- TGR: biochemical pActivity 6.5
- TLR9 (toll like receptor 9): cellular pActivity 5.38
